Organism: Canis lupus familiaris
Source: miRDB v6.0
Method: targets predicted by MirTarget, scored from 50 to 100; a score above 80 is most likely real

Predicted targets, score 80 to 90 (70):
ABHD5, ACER3, ADAMTS5, APCDD1, ATG2B, B4GALT6, BAG5, BASP1, BAZ2B, CACNB2, CCDC6, CENPA, CEP95, CFAP299, CLVS1, CTNND2, ELAVL2, ERH, ERLIN1, FYB2, GIMAP2, GPM6A, HEATR3, HMCN1, HOMER1,
KCNJ14, LNPEP, LRRC57, LYG2, LYRM7, MASTL, MRTFB, NALCN, NEDD1, NFAT5, NLGN1, NPY2R, OPALIN, PARP4, PDE4D, PIP5K1A, PLXDC2, POLH, PPP4R2, PRELID2, QRICH1, RABGAP1, RBMS2, RERG, RNF128,
RP2, SEMA4G, SLC30A1, SNX16, SP5, SPRYD4, SYBU, TAF3, THRB, TNKS, TULP4, TXNL4B, UFM1, URI1, VAPA, WBP4, YBX3, YIPF4, ZBTB6, ZCCHC14

Predicted targets, score 90 to 100 (36):
ARHGAP5, ARID4B, ASPN, ATP6V1A, BRWD3, CDH19, CEP57L1, CNDP2, CNOT6, COX7C, CYP3A26, DCTN4, DMAC1, FAM91A1, FXR1, HSPB3, IAPP, JRKL, LOC100686265, LOC607207, MSL2, NBEA, PDGFRA, POLR2K, PRRC2C,
RIMS2, SAMD15, SF3B1, SLC38A2, SNAP25, SOAT1, SYT16, TINAG, TRIM36, TYW5, ZNF800

Transcript models since retired from RefSeq, score 80 or more (193):
XM_005615545, XM_005616752, XM_005616755, XM_005617089, XM_005617340, XM_005618070, XM_005618190, XM_005618211, XM_005618779, XM_005620247, XM_005620248, XM_005620586, XM_005620767, XM_005620768, XM_005621930, XM_005622446, XM_005622447, XM_005622448, XM_005622466, XM_005622532, XM_005622970, XM_005623314, XM_005625130, XM_005626026, XM_005626285,
XM_005626679, XM_005626681, XM_005626685, XM_005626687, XM_005627692, XM_005627846, XM_005627848, XM_005627853, XM_005627854, XM_005627859, XM_005628836, XM_005628837, XM_005630111, XM_005630112, XM_005630613, XM_005630615, XM_005631271, XM_005631776, XM_005634060, XM_005634339, XM_005634340, XM_005635379, XM_005635468, XM_005636944, XM_005637186,
XM_005638468, XM_005638474, XM_005639109, XM_005639928, XM_005640209, XM_005640216, XM_005640494, XM_005641161, XM_005641556, XM_014106525, XM_014106702, XM_014106710, XM_014106711, XM_014106730, XM_014106766, XM_014106773, XM_014106774, XM_014106775, XM_014106784, XM_014107328, XM_014107375, XM_014107479, XM_014108193, XM_014108196, XM_014108197,
XM_014108202, XM_014108206, XM_014108209, XM_014108662, XM_014109308, XM_014109359, XM_014109378, XM_014109601, XM_014109916, XM_014109918, XM_014110051, XM_014110052, XM_014110053, XM_014110054, XM_014110055, XM_014110383, XM_014110384, XM_014110385, XM_014110749, XM_014110751, XM_014110752, XM_014110753, XM_014110754, XM_014110755, XM_014110756,
XM_014110757, XM_014110758, XM_014110759, XM_014110910, XM_014111009, XM_014111634, XM_014111635, XM_014111710, XM_014111822, XM_014111823, XM_014111824, XM_014111825, XM_014111826, XM_014112194, XM_014112276, XM_014112718, XM_014112719, XM_014112721, XM_014112722, XM_014112966, XM_014114609, XM_014114610, XM_014114611, XM_014114896, XM_014115504,
XM_014115834, XM_014115955, XM_014116147, XM_014116166, XM_014116765, XM_014117077, XM_014117078, XM_014117114, XM_014117196, XM_014117435, XM_014117496, XM_014117630, XM_014117750, XM_014117797, XM_014118471, XM_014118558, XM_014118559, XM_014118560, XM_014118561, XM_014118562, XM_014118563, XM_014118564, XM_014118566, XM_014118567, XM_014118568,
XM_014118569, XM_014118570, XM_014118571, XM_014118572, XM_014118573, XM_014118574, XM_014118843, XM_014118897, XM_014119224, XM_014119336, XM_014119337, XM_014119338, XM_014119339, XM_014119340, XM_014119697, XM_014119734, XM_014120348, XM_014120491, XM_014120548, XM_014120560, XM_014120823, XM_014120925, XM_014121378, XM_014121622, XM_014121986,
XM_014121987, XM_014122143, XM_014122708, XM_014122709, XM_014122711, XM_532310, XM_532872, XM_535501, XM_535503, XM_538459, XM_542756, XM_543143, XM_543825, XM_543973, XM_844832, XM_849744, XM_851357, XM_852168

microRNA: cfa-miR-8831
